# defense response to nematode

Organism: Mus musculus
Source: Gene Ontology annotations
Aspect: biological process
Evidence codes: IMP mutant phenotype

A response to protect an organism from a directly detected or perceived external threat from a nematode or nematodes, which results in restriction of damage to the organism attacked or prevention/recovery from the infection caused by the attack.

Genes annotated directly (4):
- Epx (eosinophil peroxidase): acts upstream of or within, IMP PMID:16926417
- Itlnb (intelectin b): acts upstream of or within, IMP PMID:15265922
- Prg2 (proteoglycan 2, bone marrow): acts upstream of or within, IMP PMID:16926417
- Tnfsf4 (tumor necrosis factor (ligand) superfamily, member 4): involved in, IMP PMID:12496423

Identifier: GO:0002215
Synonyms: physiological defense response to nematode
Parent terms: is a defense response; is a response to other organism
